# MP_ABNORMAL_PROGESTERONE_LEVEL

Organism: Mus musculus
Source: MSigDB 2026.2.Mm, Mammalian Phenotype Ontology

anomaly in the concentration of the antiestrogenic steroid released by the corpus luteum that stimulates the uterus to prepare for pregnancy

Members (47):
- Nr2f2 (nuclear receptor subfamily 2, group F, member 2)
- Cnr1 (cannabinoid receptor 1)
- Fshb (follicle stimulating hormone beta)
- Inhba (inhibin beta-A)
- Lhcgr (luteinizing hormone/choriogonadotropin receptor)
- Tnfaip3 (tumor necrosis factor, alpha-induced protein 3)
- Adcyap1 (adenylate cyclase activating polypeptide 1)
- Pappa (pregnancy-associated plasma protein A)
- Timp1 (tissue inhibitor of metalloproteinase 1)
- Ldoc1 (regulator of NFKB signaling)
- Csf2 (colony stimulating factor 2 (granulocyte-macrophage))
- Hpgd (hydroxyprostaglandin dehydrogenase 15 (NAD))
- Lhb (luteinizing hormone beta)
- Fshr (follicle stimulating hormone receptor)
- Nr5a2 (nuclear receptor subfamily 5, group A, member 2)
- Gnrhr (gonadotropin releasing hormone receptor)
- Cyp11b1 (cytochrome P450, family 11, subfamily b, polypeptide 1)
- Kpna1 (karyopherin subunit alpha 1)
- H3f4 (H3.4 histone, cluster member)
- Por (cytochrome p450 oxidoreductase)
- Akr1b7 (aldo-keto reductase family 1, member B7)
- Mark2 (MAP/microtubule affinity regulating kinase 2)
- Cbs (cystathionine beta-synthase)
- Fzd4 (frizzled class receptor 4)
- Nr5a1 (nuclear receptor subfamily 5, group A, member 1)
- Gnrh1 (gonadotropin releasing hormone 1)
- Akr1c18 (aldo-keto reductase family 1, member C18)
- Mboat4 (membrane bound O-acyltransferase domain containing 4)
- Prlr (prolactin receptor)
- Rbms1 (RNA binding motif, single stranded interacting protein 1)
- Ddr2 (discoidin domain receptor family, member 2)
- Hsd17b1 (hydroxysteroid (17-beta) dehydrogenase 1)
- Nr2c2 (nuclear receptor subfamily 2, group C, member 2)
- Irs2 (insulin receptor substrate 2)
- Egr1 (early growth response 1)
- Esr1 (estrogen receptor 1 (alpha))
- Tshr (thyroid stimulating hormone receptor)
- Bmal1 (basic helix-loop-helix ARNT like 1)
- Ptgs1 (prostaglandin-endoperoxide synthase 1)
- Edn2 (endothelin 2)
- Abca1 (ATP-binding cassette, sub-family A member 1)
- Cdk4 (cyclin dependent kinase 4)
- Hsd17b3 (hydroxysteroid (17-beta) dehydrogenase 3)
- Afp (alpha fetoprotein)
- Nos3 (nitric oxide synthase 3, endothelial cell)
- Crybb2 (crystallin, beta B2)
- Clock (clock circadian regulator)

Exact source: MP:0011384
